microRNA set: endothelin receptor signaling pathway (GO:0086100)
Species: Homo sapiens
Database: miEAA, GO Annotations indirect mature

microRNAs (87):
hsa-miR-664a-3p hsa-miR-507 hsa-miR-105-5p hsa-miR-6831-5p hsa-let-7b-5p hsa-miR-4769-3p hsa-miR-4500 hsa-miR-6074 hsa-miR-24-3p hsa-miR-224-3p hsa-miR-548ap-3p hsa-miR-19a-5p hsa-miR-301a-3p hsa-miR-33b-5p hsa-miR-3529-5p hsa-miR-155-5p hsa-miR-4710 hsa-let-7g-5p hsa-miR-98-5p hsa-miR-19b-2-5p hsa-miR-7853-5p hsa-miR-509-3p hsa-miR-648 hsa-miR-4295 hsa-miR-4328
hsa-miR-329-3p hsa-miR-8060 hsa-miR-33a-5p hsa-miR-4736 hsa-miR-4514 hsa-miR-1298-5p hsa-miR-3680-3p hsa-miR-7154-5p hsa-let-7a-5p hsa-miR-1294 hsa-miR-3978 hsa-miR-522-3p hsa-miR-3927-3p hsa-miR-139-3p hsa-miR-517c-3p hsa-miR-19b-1-5p hsa-miR-4694-3p hsa-miR-670-3p hsa-miR-379-5p hsa-miR-301b-3p hsa-miR-450b-5p hsa-miR-3148 hsa-miR-199a-5p hsa-miR-433-3p hsa-miR-548aa
hsa-miR-6893-5p hsa-miR-335-5p hsa-miR-454-3p hsa-miR-3666 hsa-miR-4692 hsa-miR-557 hsa-miR-759 hsa-miR-6817-5p hsa-let-7c-5p hsa-miR-5001-3p hsa-miR-4458 hsa-miR-6738-3p hsa-miR-6124 hsa-let-7d-5p hsa-miR-6808-5p hsa-miR-548t-3p hsa-miR-520d-5p hsa-miR-580-5p hsa-miR-3665 hsa-miR-125a-5p hsa-miR-130a-3p hsa-miR-1-3p hsa-miR-6800-5p hsa-miR-1279 hsa-miR-124-3p
hsa-miR-517a-3p hsa-let-7i-5p hsa-miR-202-3p hsa-miR-23b-3p hsa-miR-524-5p hsa-miR-4727-5p hsa-miR-362-3p hsa-miR-940 hsa-miR-130b-3p hsa-let-7f-5p hsa-miR-196b-5p hsa-let-7e-5p
